# 1-phosphatidylinositol 4-kinase activator activity

Organism: Nakaseomyces glabratus CBS 138
Source: Gene Ontology annotations
Aspect: molecular function
Evidence codes: IEA electronic annotation

Binds to and increases the activity of 1-phosphatidylinositol 4-kinase.

Genes annotated directly (1):
- CAGL0A02948g: enables, IEA

Identifier: GO:0098744
Parent terms: is a kinase activator activity
